# Poikiloderma with neutropenia

Organism: Homo sapiens
Source: Enrichr library Rare Diseases AutoRIF ARCHS4 Predictions
Set type: genes associated with a disease
Resource: https://amp.pharm.mssm.edu/geneshot/

Genes (200):
MED16, CFL1, WFIKKN1, RPS6KA1, TMEM250, GRK2, POLR2E, FASTK, RNF40, NCF1C, CSNK1D, NCF1B, LENEP, VASP, R3HDM4, POLD2, NAXE, RARA, WDR24, PEX39, HCFC1R1, E4F1, PRMT2IP, PKMYT1, RTEL1-TNFRSF6B,
PRELID1, CYC1, MARK2, RHOG, FSCN2, GYPC, LSP1, LRCH4, ABTB1, B3GALT4, GLI4, SPSB2, SNRPB, ZDHHC12, ZNF79, ARF5, MSLNL, HAGHL, CDT1, GRK6, GUK1, ZNF865, DNASE1L2, MOB3A, NDOR1,
CNPY3, KAZALD1, GNB2, CIMAP1A, S100A11, RABL6, DHX34, RNF167, TMEM184A, JOSD2, CTB-60B18.10, AKT1S1, DNAAF8, ACP4, CNOT3, DCAF15, P2RY11, TRAPPC14, MRPL28, GFUS, MED25, ADGRG3, MLST8, OR6L2P, ARFGAP2,
FAM174C, SSNA1, DYNC2I2, DOK3, CTU2, CXCR1, RPL8, FLOT2, PAQR4, SPATA2L, TAGLN2, FOXD4L4, FZR1, PXN, MMP25, SLC25A39, MSRB1, ZNHIT2, HDAC10, LYPLA2, EFHD2, TLCD1, CSK, CYBC1, ATP13A1,
SF3B4, KLF16, DUS1L, APH1A, CIMAP1B, SLC33A2, ADAM8, AP5B1, ZNF646, AGTRAP, ZNF687, ADGRE5, CANT1, SLC35B2, NFAM1, FUT7, SHISA5, CYBA, SPI1, NBEAL2, AURKAIP1, WAS, GGA3, SH3BP1, GGCX,
ZNF276, RAB1B, CEACAM3, FRAT1, SYNGR2, EME2, UNC13D, FKBP8, TK1, ARRDC1, GPS1, DMPK, PPP4C, PRCC, HGS, PTOV1, SHKBP1, MBOAT7, SMARCD2, JMJD8, RGS14, SLC25A10, LY6E, GPAA1, TRABD,
PRKCD, THAP7, TIGD5, TAS1R3, FPR1, CORO1B, ARHGDIA, CLDN9, MFSD12, DBNL, OGFR, ZBTB45, ZNF446, CHERP, SHARPIN, ZNF324, ZDHHC18, STXBP2, CPTP, SLC38A10, LRFN4, TBL3, E2F1, NADK, IMPDH1,
OAZ1, HSF1, GPSM3, FAAP100, SIPA1, RNF225, TKT, UNC93B1, RAVER1, TMC5, CORO1A, RCE1, MCRIP2, GMIP, MAF1, LMAN2, LRWD1, ADRM1, PPP6R1, ANTKMT, RRP7A, MRPL12, ANAPC2, VSIR, CCDC97
